Organism: Danio rerio
Source: Alliance of Genome Resources disease annotations
Evidence codes: IEA electronic annotation; TAS traceable author statement

Associated genes (8):
- slc25a12 (solute carrier family 25 member 12): implicated via orthology, IEA based on AGC1 (Sce)
- slc25a18 (solute carrier family 25 member 18): implicated via orthology, IEA based on AGC1 (Sce)
- slc25a55a (solute carrier family 25 member 55a): implicated via orthology, IEA based on AGC1 (Sce)
- slc25a15b (solute carrier family 25 member 15b): implicated via orthology, IEA based on SLC25A15 (Hsa)
- ass1 (argininosuccinate synthase 1): implicated, TAS PMID:38113552 | implicated via orthology, IEA based on ASS1 (Hsa); IEA based on Ass1 (Mmu)
- arg1 (arginase 1): marker via orthology, IEA based on ARG1 (Hsa)
- slc25a15a (solute carrier family 25 member 15a): implicated via orthology, IEA based on SLC25A15 (Hsa)
- slc25a55b (solute carrier family 25 member 55b): implicated via orthology, IEA based on AGC1 (Sce)

Disease: citrullinemia
An inherited urea cycle disorder that involves the accumulation of ammonia and other toxic substances in the blood.
Identifier: DOID:9273
Synonyms: argininosuccinic acid synthase deficiency disease; argininosuccinic acid synthetase deficiency; Argininosuccinic Acid Synthetase Deficiency, Complete; Argininosuccinic Acid Synthetase Deficiency Disease; argininosuccinic acid synthetase deficiency disease, partial; argininosuccinic acid synthetase deficiency, partial
Parent terms: is a urea cycle disorder
Child terms with annotated genes: classic citrullinemia (1); Citrullinemia Type 2 (1)
